Organism: Homo sapiens
Source: KEA3, PhosphoNetworks.rawKSI library
Content: substrates found on protein microarrays (PhosphoNetworks)

Substrates (39):
ACAP2, ANKS1A, ARHGAP20, ATF6, BMX, CAMKK1, CDK9, CRY1, CSAG2, CSRP3, CSTF2T, DGCR8, FAM110D, GRK5, LIG1, LUZP1, MEX3C, MLX, NFATC4, NOC2L, PDS5A, PITX1, PLCD4, PPP2R1A, PRKCD,
RAD23A, RBM17, RBM46, SFMBT1, SMUG1, SOX7, SUCLG1, TFAM, UHMK1, VAMP3, WDR45B, ZBTB18, ZNF345, ZNF606

Kinase: PIK3R4 (phosphoinositide-3-kinase regulatory subunit 4)
